GO term: PTW/PP1 phosphatase complex
Species: Candida dubliniensis CD36
Database: Gene Ontology annotations
Description: A protein serine/threonine phosphatase complex that contains a catalytic subunit (PPP1CA, PPP1CB or PPP1CC) and the regulatory subunits PPP1R10 (PNUTS), TOX4 and WDR82, and plays a role in the control of chromatin structure and cell cycle progression during the transition from mitosis into interphase.
Identifier: GO:0072357
Parent terms: is a protein phosphatase type 1 complex
Aspect: cellular component
Evidence codes: IEA electronic annotation

Genes annotated directly (2):
- GLC7 (type 1 serine/threonine-protein phosphatase catalytic subunit): part of, IEA
- SDS22 (type 1 protein phosphatase-activating protein): part of, IEA
